microRNA set: Alzheimer's disease
Species: Homo sapiens
Database: miEAA, miRPathDB KEGG mature

microRNAs (15):
hsa-miR-874-3p, hsa-miR-4777-5p, hsa-miR-3157-3p, hsa-miR-9-3p, hsa-miR-6799-3p, hsa-miR-3173-5p, hsa-miR-653-5p, hsa-miR-451a, hsa-miR-196b-5p, hsa-miR-146b-3p, hsa-miR-3146, hsa-miR-18b-3p, hsa-miR-187-3p, hsa-miR-199a-5p, hsa-miR-29a-3p
